# mmu-miR-453

Organism: Mus musculus
Source: DIANA-TarBase v9

Targets supported by HITS-CLIP (5):
- Chd7 (chromodomain helicase DNA binding protein 7)
- Ilkap (integrin-linked kinase-associated serine/threonine phosphatase 2C)
- Stxbp3 (syntaxin binding protein 3)
- Tmsb10 (thymosin beta 10)
- Trp63 (transformation related protein 63)
